# ZNF583 (zinc finger protein 583)

Organism: Homo sapiens
Source: ChEA3 tissue library, adipose
Content: genes co-expressed with the factor in samples of this tissue

Co-expressed genes (300):
ZNF490, RP11-586D19.1, SVOP, SLC28A2, MRPS17P1, ZNF567, CFAP92, SLC44A3-AS1, RP11-286N22.8, ZNF774, DNAAF4, ZNF283, EYA3, IQANK1, GABRG3, SLC26A8, TSPAN10, TNR, CYP4F8, MYT1L, OPRD1, ZNF554, RP11-849H4.2, FAR2P1, SRGAP3,
NYAP2, RP11-153M7.3, FRRS1L, NMNAT1, GNB5, CDKL5, SKINT1L, ZNF674, ROCK1P1, LRTM3, EBPL, AC156455.2, HYDIN, CATIP, FGGY, DNAI4, CTD-2311M21.2, CA5A, LINC00680, SFTPB, PPP2R2B, UTS2B, LRRD1, RP5-1063M23.3, DFFB,
MOBP, ZNF765, PACRGL, DCDC1, CHRNB4, RPH3A, WFDC1, CTD-2521M24.4, KIF6, ZNF665, AC007040.11, ACBD7, LRP2BP, LRAT, RP11-526A4.1, MCF2L2, ADGRV1, PCDH11X, ZNF605, SPIRE2, MAP3K15, KCNJ6, DPY19L2P2, CFAP251, ASTN2,
RP11-10O17.1, ZNF556, PCDH11Y, TBC1D8B, SRARP, CCDC157, DNAL1, LYPD5, LRRC49, CFAP54, MORN3, ZNF714, PGM5P2, TMEM45A, SLC35E3, RP11-308D16.2, ZNF891, ANKRD36BP2, TSGA13, ZNF321P, SULT1B1, OR7D2, L2HGDH, C4orf36, PTGES3L,
SULT2A1, PRR19, SMIM31, FSIP2, SV2C, CYSLTR1, RP11-153I24.5, SH2D3A, CRX, KPNA5, DAND5, HRG, GSG1, ZKSCAN7, ANKRD62, XYLB, ZNF716, RHBG, FAM227A, ATP9B, RP5-1000K24.2, AC025335.1, TEX9, BLOC1S6, DLEU1,
SLC27A5, HAMP, PABIR3, ZNF793, NR1I3, SLC19A4P, DPYSL5, HELB, MORC4, AK9, RASEF, PMM2, ERICH3, CNOT2, TTC6, TMEM212, MAST1, GMEB1, RP11-624J6.2, AP1S3, ORC4, ZNF365, GABRB3, RP11-515E23.1, IYD,
NEDD4, ADAMTSL3, MDS2, LRRK1, CFAP74, ZNF773, PTCHD1, MIPOL1, FTO, TBC1D32, PSG2, ZNF225, DGKB, OLA1P3, ABHD12B, TMEM182, RP11-231P20.2, KCNN3, ZNF713, DUSP19, ZKSCAN3, SLCO1A2, CCDC150, ZNF544, SPC25,
TERB1, SLC13A5, ADAM3A, TMEM52B, NOS1, LRRC74B, AC110926.4, ZNF724, OPHN1, BCAS4, RP11-566K19.12, ADCY2, TCTN2, SPIB, HHLA2, HTR1D, HHLA1, RSPH10B2, GNG4, RPL39L, KLHL33, NBPF9, MAS1, ZSCAN22, P2RX5-TAX1BP3,
MUC22, FUT3, OR4A14P, XKR9, MOCS3, ZNF273, MAB21L3, SHISAL2A, HMGB1P39, XPNPEP3, CACNA1D, RP11-58E21.1, ELMOD1, ANKRD30B, LRRC57, FRK, ATXN3, GABRP, RIMS2, ZNF675, BCL2L15, TPTE2P2, EML6, IRGQ, GPR37L1,
DSG3, ZNF382, CFAP97D1, IFT38, KIAA1328, GPR82, HAP1, ADAM29, TCF23, MROH7, MYOM3, ABRAXAS1, RP11-570L14.1, CEACAM22P, RPS6P20, SPIN2A, POU2AF1, MTCO1P1, PCSK5, NKAP, RAB3IP, AL354828.1, C2CD3, NIBAN3, ZNF790,
AL023806.1, SCGB3A2, ZNF785, KCNA7, CHST9, CACNG8, ZNF519, FUT8, RPAP2, ZNF19, HERC2P8, HERC2P5, ADGRF1, SLC6A20, TLCD3B, RP13-726E6.2, CHFR, FUT9, PRR27, ZNF543, STRC, LPO, AC016712.1, IDO2, MTND5P19,
KIAA2012, RNFT2, MDH1B, AL356289.1, HECW1, OR7E94P, C12orf43, ZNF620, GYG2P1, RSPH10B, RP11-52B19.10, VSIG1, RP11-240B13.2, FAM221B, REXO1L1P, ZPR1, ATP6V0A2, CCDC27, KLK10, FER1L5, SLC50A1, ZNF470, AC111200.2, ZNF791, NOS2P3
